tRNA wobble adenosine to inosine editing
Saccharomyces cerevisiae S288C, Gene Ontology annotations

The process in which an adenosine at position 34 of a tRNA is post-transcriptionally converted to inosine. The wobble nucleoside of the tRNA sequence  (position 34) corresponds to the first position of the anticodon.

Identifier: GO:0002100
Parent terms: is a tRNA wobble base modification; is a adenosine to inosine editing
Aspect: biological process
Evidence codes: IBA biological aspect of ancestor; IDA direct assay; IEA electronic annotation

Genes annotated directly (3):
- TAD1 (tRNA-specific adenosine deaminase): involved in, IEA
- TAD2 (tRNA(adenine34) deaminase): involved in, IDA PMID:10550050; IBA; IEA
- TAD3 (Tad3p): involved in, IDA PMID:10550050

Complexes and other annotated entities (1):
- tRNA-specific adenosine-34 deaminase complex: involved in, IDA PMID:10550050
